Organism: Candida dubliniensis CD36
Source: Gene Ontology annotations
Aspect: molecular function
Evidence codes: IEA electronic annotation

Genes annotated directly (2):
- LPD1 (dihydrolipoyl dehydrogenase): enables, IEA
- GLR1 (glutathione-disulfide reductase): enables, IEA

GO term: oxidoreductase activity, acting on a sulfur group of donors, NAD(P) as acceptor
Catalysis of an oxidation-reduction (redox) reaction in which a sulfur-containing group acts as a hydrogen or electron donor and reduces NAD or NADP.
Identifier: GO:0016668
Synonyms: oxidoreductase activity, acting on NADH or NADPH, disulfide as acceptor; oxidoreductase activity, acting on NADH or NADPH, disulphide as acceptor; oxidoreductase activity, acting on sulphur group of donors, NAD or NADP as acceptor
Parent terms: is a oxidoreductase activity, acting on a sulfur group of donors
